Organism: Homo sapiens
Source: Enrichr library Rummagene transcription factors
Set type: gene sets mined from supplementary tables of open-access papers
Resource: https://rummagene.com/

Genes (88):
- ABCG2 (ATP binding cassette subfamily G member 2 (JR blood group))
- ABHD3 (abhydrolase domain containing 3, phospholipase)
- ACTB (actin beta)
- ANK3 (ankyrin 3)
- ATF3 (activating transcription factor 3)
- ATF4 (activating transcription factor 4)
- ATF6 (activating transcription factor 6)
- BCL2A1 (BCL2 related protein A1)
- CBX3 (chromobox 3)
- CCNA2 (cyclin A2)
- CCNB1 (cyclin B1)
- CCNB2 (cyclin B2)
- CCND1 (cyclin D1)
- CCND3 (cyclin D3)
- CCNE1 (cyclin E1)
- CCNE2 (cyclin E2)
- CDC25A (cell division cycle 25A)
- CDCA3 (cell division cycle associated 3)
- CDK2 (cyclin dependent kinase 2)
- CDK4 (cyclin dependent kinase 4)
- CDK6 (cyclin dependent kinase 6)
- CDKN1A (cyclin dependent kinase inhibitor 1A)
- CDT1 (chromatin licensing and DNA replication factor 1)
- CEBPA (CCAAT enhancer binding protein alpha)
- CEBPB (CCAAT enhancer binding protein beta)
- CEBPG (CCAAT enhancer binding protein gamma)
- DDIT3 (DNA damage inducible transcript 3)
- E2F1 (E2F transcription factor 1)
- E2F4 (E2F transcription factor 4)
- E2F7 (E2F transcription factor 7)
- EGR1 (early growth response 1)
- EIF1 (eukaryotic translation initiation factor 1)
- ERBB2 (erb-b2 receptor tyrosine kinase 2)
- EWSR1 (EWS RNA binding protein 1)
- FST (follistatin)
- GADD45A (growth arrest and DNA damage inducible alpha)
- GAPDH (glyceraldehyde-3-phosphate dehydrogenase)
- GMNN (geminin DNA replication inhibitor)
- H2AC4 (H2A clustered histone 4)
- H2AC8 (H2A clustered histone 8)
- H2AJ (H2A.J histone)
- H2AX (H2A.X variant histone)
- HES1 (hes family bHLH transcription factor 1)
- HES2 (hes family bHLH transcription factor 2)
- HIRA (histone cell cycle regulator)
- HMGA2 (high mobility group AT-hook 2)
- ID1 (inhibitor of DNA binding 1)
- IL1B (interleukin 1 beta)
- IL6 (interleukin 6)
- MAGOH (mago homolog, exon junction complex subunit)
- MCM6 (minichromosome maintenance complex component 6)
- MDM2 (MDM2 proto-oncogene)
- MKI67 (marker of proliferation Ki-67)
- MMP1 (matrix metallopeptidase 1)
- MT-ND1 (mitochondrially encoded NADH dehydrogenase 1)
- NANOG (Nanog homeobox)
- NANOGP1 (Nanog homeobox pseudogene 1)
- NANOGP8 (Nanog homeobox retrogene P8)
- NOTCH1 (notch receptor 1)
- NOTCH2 (notch receptor 2)
- NOTCH3 (notch receptor 3)
- NOTCH4 (notch receptor 4)
- PA2G4 (proliferation-associated 2G4)
- PCNA (proliferating cell nuclear antigen)
- PDGFB (platelet derived growth factor subunit B)
- POLR2B (RNA polymerase II subunit B)
- POU5F1 (POU class 5 homeobox 1)
- POU5F1B (POU class 5 homeobox 1B)
- RB1 (RB transcriptional corepressor 1)
- RBL1 (RB transcriptional corepressor like 1)
- RBL2 (RB transcriptional corepressor like 2)
- RPL7 (ribosomal protein L7)
- RPS10 (ribosomal protein S10)
- RPS26 (ribosomal protein S26)
- RPS26P11 (ribosomal protein S26 pseudogene 11)
- RUNX1 (RUNX family transcription factor 1)
- SAXO6 (stabilizer of axonemal microtubules 6)
- SERPINB2 (serpin family B member 2)
- SNAI1 (snail family transcriptional repressor 1)
- SNAI2 (snail family transcriptional repressor 2)
- SOX2 (SRY-box transcription factor 2)
- SUZ12 (SUZ12 polycomb repressive complex 2 subunit)
- TAF15 (TATA-box binding protein associated factor 15)
- TP53 (tumor protein p53)
- TSPYL4 (TSPY like 4)
- VIM (vimentin)
- WIF1 (Wnt inhibitory factor 1)
- YWHAZ (tyrosine 3-monooxygenase/tryptophan 5-monooxygenase activation protein zeta)

Gene set: PMC5263129-Table2.XLSX-MLS 402-91-Table S2 Basic Statistics For All Analyzed Genes In MLS 402-91 MCF7 And MSC MSC
Study: PMC5263129
